TG(20:4(5Z,8Z,11Z,14Z)/22:6(4Z,7Z,10Z,13Z,16Z,19Z)/18:3(9Z,12Z,15Z))
Homo sapiens, Harmonizome dataset HMDB Metabolites of Enzymes

Link: http://www.hmdb.ca/metabolites/HMDB54324
Set type: metabolite
Association: protein-metabolite associations by manual literature curation
Measurement: association by literature curation

Genes (34):
- APOA1 (apolipoprotein A1)
- APOA4 (apolipoprotein A4)
- APOA5 (apolipoprotein A5)
- APOB (apolipoprotein B)
- APOC3 (apolipoprotein C3)
- APOE (apolipoprotein E)
- CD36 (CD36 molecule (CD36 blood group))
- CEL (carboxyl ester lipase)
- CES1 (carboxylesterase 1)
- CETP (cholesteryl ester transfer protein)
- CPT1A (carnitine palmitoyltransferase 1A)
- CPT1B (carnitine palmitoyltransferase 1B)
- CPT2 (carnitine palmitoyltransferase 2)
- DGAT1 (diacylglycerol O-acyltransferase 1)
- DGAT2 (diacylglycerol O-acyltransferase 2)
- LIPA (lipase A, lysosomal acid type)
- LIPC (lipase C, hepatic type)
- LIPE (lipase E, hormone sensitive type)
- LIPF (lipase F, gastric type)
- LIPG (lipase G, endothelial type)
- LPL (lipoprotein lipase)
- MGLL (monoglyceride lipase)
- MOGAT1 (monoacylglycerol O-acyltransferase 1)
- MOGAT2 (monoacylglycerol O-acyltransferase 2)
- MOGAT3 (monoacylglycerol O-acyltransferase 3)
- MTTP (microsomal triglyceride transfer protein)
- P4HB (prolyl 4-hydroxylase subunit beta)
- PLB1 (phospholipase B1)
- PNLIP (pancreatic lipase)
- PNLIPRP1 (pancreatic lipase related protein 1)
- PNLIPRP2 (pancreatic lipase related protein 2 (gene/pseudogene))
- PNPLA3 (patatin like domain 3, 1-acylglycerol-3-phosphate O-acyltransferase)
- PNPLA4 (patatin like domain 4, phospholipase and triacylglycerol lipase)
- SLC27A1 (solute carrier family 27 member 1)
